Organism: Homo sapiens
Source: Gene Ontology annotations
Aspect: molecular function
Evidence codes: IEA electronic annotation; ISS sequence or structural similarity

Genes annotated directly (2):
- ALDH1A2 (aldehyde dehydrogenase 1 family member A2): enables, ISS; IEA
- RGR: enables, ISS

Further genes annotated to more specific terms (9):
- RHO (rhodopsin)
- RLBP1 (retinaldehyde binding protein 1)
- ADH4 (alcohol dehydrogenase 4 (class II), pi polypeptide)
- OPN3 (opsin 3)
- OPN4 (opsin 4)
- CYP27C1 (cytochrome P450 family 27 subfamily C member 1)
- ABCA4 (ATP binding cassette subfamily A member 4)
- CYP2W1 (cytochrome P450 family 2 subfamily W member 1)
- OPN5 (opsin 5)

GO term: retinal binding
Binding to retinal, one of the forms of vitamin A. Retinal plays an important role in the visual process in most vertebrates, combining with opsins to form visual pigments in the retina.
Identifier: GO:0016918
Synonyms: retinaldehyde binding
Parent terms: is a retinoid binding; is a vitamin binding
Child terms with annotated genes: 11-cis retinal binding (7); all-trans retinal binding (5)
